# congenital hydrocephalus 1

Organism: Homo sapiens
Source: Alliance of Genome Resources disease annotations
Evidence codes: IAGP association of genotype and phenotype

A congenital hydrocephalus that has material basis in homozygous mutation in the CCDC88C gene on chromosome 14q32.

Associated genes (1):
- CCDC88C (coiled-coil and HOOK domain protein 88C): implicated, IAGP

Identifier: DOID:0070682
Synonyms: HYC1; nonsyndromic hydrocephalus, autosomal recessive 1
Parent terms: is a autosomal recessive disease; is a congenital hydrocephalus
